Liver cirrhosis
Rattus norvegicus, miEAA, MNDR mature

microRNAs (6):
rno-miR-17-5p, rno-miR-19b-3p, rno-miR-214-3p, rno-miR-31a-5p, rno-miR-34a-5p, rno-miR-34c-5p
